Set: androsterone dehydrogenase activity
Species: Homo sapiens
Database: Harmonizome dataset GO Molecular Function Annotations 2023
Description: Catalysis of the reaction: NAD(P)+ + androsterone = NAD(P)H + H+ + 5-alpha-androstane-3,17-dione. (Gene Ontology, GO_0047023)
Link: http://amigo.geneontology.org/amigo/term/GO:0047023
Set type: molecular function
Association: gene-molecular function associations from curated gene annotations
Measurement: association by literature curation

Genes (8):
AKR1C1, AKR1C2, AKR1C3, AKR1C4, DHRS9, HSD17B6, RDH16, RDH5
